GO term: digestive tract morphogenesis
Species: Rattus norvegicus
Database: Gene Ontology annotations
Description: The process in which the anatomical structures of the digestive tract are generated and organized. The digestive tract is the anatomical structure through which food passes and is processed.
Identifier: GO:0048546
Synonyms: alimentary canal morphogenesis; digestive tube morphogenesis; gastrointestinal tract morphogenesis
Parent terms: is a tube morphogenesis; part of digestive tract development
Child terms with annotated genes: foregut morphogenesis (12); hindgut morphogenesis (9); cloaca development (2); embryonic digestive tract morphogenesis (20); ectodermal digestive tract morphogenesis (1); post-embryonic digestive tract morphogenesis (1); endodermal digestive tract morphogenesis (4)
Aspect: biological process
Evidence codes: IEA electronic annotation; IEP expression pattern; IMP mutant phenotype; ISO sequence orthology

Genes annotated directly (9):
- Agr2 (anterior gradient 2, protein disulphide isomerase family member): involved in, IEA; ISO
- Ephb3 (Eph receptor B3): involved in, IEA; ISO
- Il18 (interleukin 18): involved in, IEP PMID:21088234
- Npr2 (natriuretic peptide receptor 2): involved in, ISO
- Percc1 (proline and glutamate rich with coiled coil 1): involved in, IEA; ISO
- Sfrp2 (secreted frizzled-related protein 2): acts upstream of or within, ISO | involved in, IEA
- Sfrp5 (secreted frizzled-related protein 5): acts upstream of or within, ISO | involved in, IEA; ISO
- Stra6 (signaling receptor and transporter of retinol STRA6): involved in, ISO
- Stx2 (syntaxin 2): involved in, IMP PMID:12464668

Genes annotated directly: acts upstream of or within, ISO (12):
Bcl2, Cfc1, Egfr, Fgfr3, Hif1a, Nodal, Sfrp1, Shh, Sox10, Tp73, Vangl2, Wnt5a

Further genes annotated to more specific terms (35):
Acvr2b, Ctnnb1, Dact1, Epb41l5, Fgf10, Fgfr2, Foxf1, Foxp4, Gata4, Gli2, Gli3, Hlx, Hnf1b, Hoxa13, Hoxd13, Id2, Ihh, Nckap1, Nipbl, Nkx2-3, Notch1, Ovol2, Pdgfra, Pitx2, Shox2,
Six2, Smad2, Smad3, Sox11, Sox17, Tcf21, Tcf7, Tcf7l2, Tp63, Wnt11
